dUTP catabolic process
Xenopus laevis, Gene Ontology annotations

The chemical reactions and pathways resulting in the breakdown of dUTP, deoxyuridine (5'-)triphosphate.

Identifier: GO:0046081
Synonyms: dUTP breakdown; dUTP catabolism; dUTP degradation
Parent terms: is a deoxyribonucleoside triphosphate catabolic process; is a pyrimidine deoxyribonucleoside triphosphate catabolic process; is a pyrimidine deoxyribonucleotide catabolic process; is a dUTP metabolic process
Aspect: biological process
Evidence codes: IEA electronic annotation

Genes annotated directly (2):
- dut.S (deoxyuridine triphosphatase S homeolog): acts upstream of or within, IEA
- dut.L (deoxyuridine triphosphatase L homeolog): acts upstream of or within, IEA
